Gene list: Hyponatremia
Species: Homo sapiens
Database: Harmonizome dataset HuGE Navigator Gene-Phenotype Associations
Description: An abnormally decreased sodium concentration in the blood. (Human Phenotype Ontology, HP_0002902)
Set type: phenotype
Association: gene-phenotype associations by automated GWAS curation
Measurement: genetic association by text-mining

Genes (10):
ABCB1, ACE, AQP1, AQP2, COMT, CYP2D6, HCRT, HCRTR1, HCRTR2, TRPV4
